Organism: Homo sapiens
Source: Probes & Drugs

Targets (6):
- ALDH1A1 (aldehyde dehydrogenase 1 family member A1): biochemical pActivity 5.05
- ALOX15 (arachidonate 15-lipoxygenase): biochemical pActivity 4.8
- DUSP3 (dual specificity phosphatase 3): biochemical pActivity 4.07
- HSD17B10 (hydroxysteroid 17-beta dehydrogenase 10): biochemical pActivity 5.9
- AMPC: biochemical pActivity 5.35
- HPGD (15-hydroxyprostaglandin dehydrogenase): biochemical pActivity 4.95

Compound: WAY-334861
